cellular response to caffeine
Homo sapiens, Gene Ontology annotations

Any process that results in a change in state or activity of a cell (in terms of movement, secretion, enzyme production, gene expression, etc.) as a result of a caffeine stimulus. Caffeine is an alkaloid found in numerous plant species, where it acts as a natural pesticide that paralyzes and kills certain insects feeding upon them.

Identifier: GO:0071313
Parent terms: is a response to caffeine; is a cellular response to alkaloid; is a cellular response to purine-containing compound
Aspect: biological process
Evidence codes: IDA direct assay; IEA electronic annotation; IMP mutant phenotype; ISS sequence or structural similarity

Genes annotated directly (8):
- CACNA1S (calcium voltage-gated channel subunit alpha1 S): involved in, ISS
- CASQ2 (calsequestrin 2): involved in, IMP PMID:16908766
- GSTM2 (glutathione S-transferase mu 2): involved in, IDA PMID:22406107
- RYR1 (ryanodine receptor 1): involved in, IMP PMID:16163667; IMP PMID:26115329; ISS; IEA
- RYR2 (ryanodine receptor 2): involved in, IDA PMID:12919952; ISS; IEA
- RYR3 (ryanodine receptor 3): involved in, ISS
- SLC8A1 (solute carrier family 8 member A1): involved in, ISS (occurs in heart)
- TRPA1 (transient receptor potential cation channel subfamily A member 1): involved in, IEA
